Disease: short stature, microcephaly, and endocrine dysfunction
Species: Homo sapiens
Database: GenCC gene-disease validity submissions
Identifier: MONDO:0014686

Genes (1):
- XRCC4 (X-ray repair cross complementing 4): strong (autosomal recessive, Labcorp Genetics (formerly Invitae)) PMID:9875844 PMID:25728776; strong (autosomal recessive, Laboratory for Molecular Medicine); definitive (autosomal recessive, G2P) PMID:25728776; strong (autosomal recessive, PanelApp Australia) PMID:25728776 PMID:25839420
